# Notch binding (GO:0005112)

Organism: Drosophila melanogaster
Source: FlyEnrichr library GO Molecular Function 2018
Set type: genes annotated to a Gene Ontology molecular function

Genes (15):
dx, spdo, O-fut1, Delta, uif, numb, dsh, Kap-alpha3, Ser, Nedd4, Su(dx), Pgant35A, wry, Nle, CG10365
